# multidrug-resistant tuberculosis

Organism: Homo sapiens
Source: Harmonizome dataset DISEASES Text-mining Gene-Disease Association Evidence Scores
Set type: disease
Association: gene-disease associations from automated text-mining of biomedical literature
Measurement: association by text-mining

A tuberculosis that is resistant to isoniazid and rifampicin, the two most powerful first-line anti-TB drugs. (Human Disease Ontology, DOID_401)

Genes (72):
- FRRS1 (ferric chelate reductase 1)
- MRM2 (mitochondrial rRNA methyltransferase 2)
- INHA (inhibin subunit alpha)
- CD4 (CD4 molecule)
- GNLY (granulysin)
- PPIL2 (peptidylprolyl isomerase like 2)
- FGFBP2 (fibroblast growth factor binding protein 2)
- SEPTIN10 (septin 10)
- C11orf40 (chromosome 11 putative open reading frame 40)
- METAP1 (methionyl aminopeptidase 1)
- HACL2 (2-hydroxyacyl-CoA lyase 2)
- AHR (aryl hydrocarbon receptor)
- CDK2AP1 (cyclin dependent kinase 2 associated protein 1)
- SARS1 (seryl-tRNA synthetase 1)
- CYP2C8 (cytochrome P450 family 2 subfamily C member 8)
- TRIP10 (thyroid hormone receptor interactor 10)
- PRAMEF20 (PRAME family member 20)
- FBXO17 (F-box protein 17)
- AP2B1 (adaptor related protein complex 2 subunit beta 1)
- EDNRA (endothelin receptor type A)
- PIM1 (Pim-1 proto-oncogene, serine/threonine kinase)
- GUK1 (guanylate kinase 1)
- GRIK4 (glutamate ionotropic receptor kainate type subunit 4)
- IRF9 (interferon regulatory factor 9)
- POU3F2 (POU class 3 homeobox 2)
- HSPD1 (heat shock protein family D (Hsp60) member 1)
- MBD1 (methyl-CpG binding domain protein 1)
- AADACL3 (arylacetamide deacetylase like 3)
- SRGN (serglycin)
- TST (thiosulfate sulfurtransferase)
- INSC (INSC spindle orientation adaptor protein)
- METAP2 (methionyl aminopeptidase 2)
- TIRAP (TIR domain containing adaptor protein)
- CYP2C19 (cytochrome P450 family 2 subfamily C member 19)
- DHPS (deoxyhypusine synthase)
- CYCS (cytochrome c, somatic)
- SLC11A1 (solute carrier family 11 member 1)
- PHGDH (phosphoglycerate dehydrogenase)
- DCLK3 (doublecortin like kinase 3)
- OR10R2 (olfactory receptor family 10 subfamily R member 2)
- RPS12 (ribosomal protein S12)
- MGAT4C (MGAT4 family member C)
- DHFR (dihydrofolate reductase)
- SEM1 (SEM1 26S proteasome subunit)
- ACKR5 (atypical chemokine receptor 5)
- SRCIN1 (SRC kinase signaling inhibitor 1)
- SP6 (Sp6 transcription factor)
- SPTB (spectrin beta, erythrocytic)
- ADSL (adenylosuccinate lyase)
- WAPL (WAPL cohesin release factor)
- FOXP3 (forkhead box P3)
- IL10 (interleukin 10)
- CYP2A6 (cytochrome P450 family 2 subfamily A member 6)
- TOP3A (DNA topoisomerase III alpha)
- HAND2 (heart and neural crest derivatives expressed 2)
- STAT1 (signal transducer and activator of transcription 1)
- SLC17A5 (solute carrier family 17 member 5)
- CD209 (CD209 molecule)
- OR10T2 (olfactory receptor family 10 subfamily T member 2)
- PRDX5 (peroxiredoxin 5)
- CYP3A4 (cytochrome P450 family 3 subfamily A member 4)
- ABCB4 (ATP binding cassette subfamily B member 4)
- STAT4 (signal transducer and activator of transcription 4)
- HLA-DRB5 (major histocompatibility complex, class II, DR beta 5)
- CYP2C9 (cytochrome P450 family 2 subfamily C member 9)
- IRF1 (interferon regulatory factor 1)
- IL7R (interleukin 7 receptor)
- CD63 (CD63 molecule)
- MTR (5-methyltetrahydrofolate-homocysteine methyltransferase)
- ABCC3 (ATP binding cassette subfamily C member 3)
- IL2 (interleukin 2)
- CYP2B6 (cytochrome P450 family 2 subfamily B member 6)
